# regulatory ncRNA-mediated heterochromatin formation

Organism: Gallus gallus
Source: Gene Ontology annotations
Aspect: biological process
Evidence codes: IBA biological aspect of ancestor; IEA electronic annotation

A heterochromatin formation-based gene silencing process mediated by a regulatory non-coding RNA molecule that occur before the beginning of trancription.

Genes annotated directly (3):
- A0A8V0YYC6: involved in, IEA
- DNMT3A (DNA methyltransferase 3 alpha): involved in, IEA
- HNRNPU (heterogeneous nuclear ribonucleoprotein U): involved in, IEA

Genes annotated directly: involved in, IBA (4):
- FAM172BP (family with sequence similarity 172 member B, pseudogene)
- ARB2A (ARB2 cotranscriptional regulator A)
- NRDE2 (NRDE-2, necessary for RNA interference, domain containing)
- ZNFX1 (zinc finger NFX1-type containing 1)

Further genes annotated to more specific terms (7):
- MAEL (maelstrom spermatogenic transposon silencer)
- TDRD3 (tudor domain containing 3)
- FKBP6 (FK506 binding protein 6)
- TDRD1 (tudor domain containing 1)
- PIWIL1 (piwi like RNA-mediated gene silencing 1)
- TDRD5 (tudor domain containing 5)
- TDRD9 (tudor domain containing 9)

Identifier: GO:0031048
Synonyms: ncRNA-mediated heterochromatin formation; RNA interference-like chromatin silencing; RNA-dependent heterochromatin formation; RNA-mediated chromatin silencing; RNA-mediated transcriptional silencing; RNAi-directed chromatin silencing
Parent terms: is a regulatory ncRNA-mediated gene silencing; is a heterochromatin formation
Child terms with annotated genes: piRNA-mediated heterochromatin formation (7); siRNA-mediated heterochromatin formation (1)
